Relations of Homo sapiens MRPL30 in curated interaction databases, through Pathway Commons

MRPL30 interacts with ALYREF (IntAct/BioGRID) [PMID 30833792]; ARGLU1 (IntAct) [PMID 30698747]; AURKAIP1 (IntAct) [PMID 32737313]; CCDC137 (BioGRID) [PMID 33961781]; CCDC59 (BioGRID) [PMID 33961781]; CDKN2D (BioGRID) [PMID 33961781]; CHCHD1 (IntAct) [PMID 32737313]; CS (BioGRID) [PMID 32877691]; CUEDC1 (BioGRID) [PMID 33961781]; CUL3 (IntAct) [PMID 21145461]; DAP3 (IntAct) [PMID 32737313]; DDX18 (BioGRID) [PMID 33961781]; DDX28 (BioGRID) [PMID 32877691, 33961781]; EXD2 (BioGRID) [PMID 32877691]; FAM120A (BioGRID) [PMID 33961781]; FASTKD2 (BioGRID) [PMID 33961781]; FBXW11 (BioGRID) [PMID 33961781]; GADD45GIP1 (IntAct/BioGRID) [PMID 25278503, 28892042, 32737313, 33961781]; GFM1 (IntAct/BioGRID) [PMID 32737313, 32877691]; GJB1 (BioGRID) [PMID 30737405]; GNL3 (BioGRID) [PMID 33961781]; GTPBP10 (BioGRID) [PMID 33961781]; H1-7 (BioGRID) [PMID 33961781]; HECTD3 (BioGRID) [PMID 33961781]; HERC2 (BioGRID) [PMID 33961781].
MRPL30 interacts with HNF4A (BIND) [PMID 14988562]; HNRNPU (BioGRID) [PMID 33961781]; IGF2BP3 (BioGRID) [PMID 33961781]; IKZF5 (IntAct/BioGRID) [PMID 28514442, 33961781]; KBTBD7 (BioGRID) [PMID 33961781]; LIN28A (BioGRID) [PMID 33961781]; LIN28B (BioGRID) [PMID 33961781]; LTN1 (BioGRID) [PMID 29540532]; MALSU1 (IntAct/BioGRID) [PMID 28892042, 33961781]; MAP2K3 (BioGRID) [PMID 36736316]; MARCKSL1 (BioGRID) [PMID 22939629]; MCAT (BioGRID) [PMID 33961781]; MDH2 (BioGRID) [PMID 32877691]; METTL15 (BioGRID) [PMID 32877691]; METTL17 (BioGRID) [PMID 32877691]; MIEF1 (IntAct) [PMID 28892042]; MRM3 (BioGRID) [PMID 33961781]; MRPL1 (IntAct/BioGRID) [PMID 26496610, 33961781]; MRPL10 (IntAct/BioGRID) [PMID 25278503, 28514442, 28892042, 32737313, 33961781]; MRPL11 (IntAct/BioGRID) [PMID 25278503, 28892042, 32737313, 32877691, 33961781]; MRPL12 (IntAct/BioGRID) [PMID 28514442, 32737313, 33961781]; MRPL13 (IntAct/BioGRID) [PMID 25278503, 28892042, 32737313, 33961781]; MRPL14 (IntAct/BioGRID) [PMID 25278503, 28892042, 32737313, 33961781]; MRPL15 (IntAct/BioGRID) [PMID 25278503, 28892042, 32737313, 33961781]; MRPL16 (IntAct/BioGRID) [PMID 25278503, 28892042, 32737313, 33961781].
MRPL30 interacts with MRPL17 (IntAct/BioGRID) [PMID 24981860, 25278503, 28892042, 32737313, 33961781]; MRPL18 (IntAct/BioGRID) [PMID 25278503, 28892042, 33961781]; MRPL19 (IntAct/BioGRID) [PMID 25278503, 28892042, 32737313, 33961781]; MRPL2 (IntAct/BioGRID) [PMID 25278503, 28892042, 32737313, 33961781]; MRPL20 (IntAct/BioGRID) [PMID 25278503, 28892042, 32737313, 33961781]; MRPL21 (IntAct/BioGRID) [PMID 24981860, 25278503, 28892042, 32737313, 33961781]; MRPL22 (IntAct/BioGRID) [PMID 25278503, 28892042, 33961781]; MRPL23 (IntAct/BioGRID) [PMID 25278503, 28892042, 32737313, 33961781]; MRPL24 (IntAct/BioGRID) [PMID 25278503, 28892042, 32737313, 33961781]; MRPL27 (IntAct/BioGRID) [PMID 25278503, 28892042, 32737313, 33961781]; MRPL28 (IntAct/BioGRID) [PMID 25278503, 26186194, 28514442, 28892042, 32737313, 33961781]; MRPL3 (IntAct/BioGRID) [PMID 25278503, 28892042, 32737313, 33961781]; MRPL32 (IntAct/BioGRID) [PMID 25278503, 28892042, 32737313, 33961781]; MRPL33 (IntAct/BioGRID) [PMID 25278503, 28892042, 32737313, 33961781]; MRPL34 (IntAct/BioGRID) [PMID 25278503, 28892042, 32737313, 33961781]; MRPL35 (IntAct/BioGRID) [PMID 25278503, 28514442, 28892042, 32737313, 33961781]; MRPL36 (IntAct) [PMID 25278503, 28892042, 32737313]; MRPL37 (IntAct/BioGRID) [PMID 25278503, 26186194, 28892042, 32737313, 33961781]; MRPL38 (IntAct/BioGRID) [PMID 25278503, 28892042, 32737313, 33961781]; MRPL39 (IntAct/BioGRID) [PMID 25278503, 26186194, 28514442, 28892042, 32737313, 33961781]; MRPL4 (IntAct/BioGRID) [PMID 25278503, 26186194, 28514442, 28892042, 32737313, 33961781]; MRPL40 (IntAct/BioGRID) [PMID 25278503, 28892042, 32737313, 33961781]; MRPL41 (IntAct/BioGRID) [PMID 25278503, 28514442, 28892042, 32737313, 33961781]; MRPL42 (IntAct/BioGRID) [PMID 25278503, 28514442, 28892042, 32737313, 33961781]; MRPL43 (IntAct/BioGRID) [PMID 25278503, 28892042, 32737313, 33961781].
MRPL30 interacts with MRPL44 (IntAct/BioGRID) [PMID 25278503, 28892042, 32737313, 33961781]; MRPL45 (IntAct/BioGRID) [PMID 25278503, 28892042, 32737313, 33961781]; MRPL46 (IntAct/BioGRID) [PMID 25278503, 28892042, 32737313, 33961781]; MRPL47 (IntAct/BioGRID) [PMID 25278503, 26186194, 28514442, 28892042, 32737313, 33961781]; MRPL48 (IntAct/BioGRID) [PMID 25278503, 28892042, 32737313, 33961781]; MRPL49 (IntAct/BioGRID) [PMID 24981860, 25278503, 28892042, 32737313, 33961781]; MRPL50 (IntAct/BioGRID) [PMID 24981860, 25278503, 26496610, 28514442, 28892042, 32737313 and 1 more]; MRPL51 (IntAct/BioGRID) [PMID 25278503, 28892042, 32737313, 33961781]; MRPL52 (IntAct/BioGRID) [PMID 25278503, 28892042, 33961781]; MRPL53 (IntAct/BioGRID) [PMID 25278503, 28892042, 32737313, 33961781]; MRPL54 (IntAct/BioGRID) [PMID 28892042, 32737313, 33961781]; MRPL55 (IntAct/BioGRID) [PMID 28892042, 32737313, 33961781]; MRPL57 (IntAct/BioGRID) [PMID 25278503, 28892042, 32737313, 33961781]; MRPL58 (IntAct/BioGRID) [PMID 25278503, 28892042, 32737313, 32877691, 33961781]; MRPL9 (IntAct/BioGRID) [PMID 25278503, 26496610, 28892042, 32737313, 33961781]; MRPS10 (IntAct) [PMID 32737313]; MRPS11 (IntAct) [PMID 32737313]; MRPS12 (IntAct/BioGRID) [PMID 32737313, 32877691]; MRPS14 (IntAct) [PMID 32737313]; MRPS15 (IntAct) [PMID 32737313]; MRPS16 (IntAct) [PMID 32737313]; MRPS17 (IntAct/BioGRID) [PMID 32737313, 33961781]; MRPS18A (IntAct/BioGRID) [PMID 24981860, 25278503, 28892042, 32737313, 33961781]; MRPS18B (IntAct) [PMID 32737313]; MRPS18C (IntAct) [PMID 32737313].
MRPL30 interacts with MRPS2 (IntAct) [PMID 32737313]; MRPS21 (IntAct) [PMID 32737313]; MRPS22 (IntAct) [PMID 32737313]; MRPS23 (IntAct) [PMID 32737313]; MRPS24 (IntAct) [PMID 32737313]; MRPS25 (IntAct) [PMID 32737313]; MRPS26 (IntAct/BioGRID) [PMID 32737313, 32877691]; MRPS27 (IntAct) [PMID 32737313]; MRPS28 (IntAct) [PMID 32737313]; MRPS30 (IntAct/BioGRID) [PMID 25278503, 26186194, 28514442, 28892042, 32737313, 33961781]; MRPS31 (IntAct) [PMID 32737313]; MRPS33 (IntAct) [PMID 32737313]; MRPS34 (IntAct) [PMID 32737313]; MRPS35 (IntAct) [PMID 32737313]; MRPS5 (IntAct) [PMID 32737313]; MRPS6 (IntAct) [PMID 32737313]; MRPS7 (IntAct) [PMID 32737313]; MRPS9 (IntAct) [PMID 32737313]; MRRF (BioGRID) [PMID 32877691]; MSI1 (BioGRID) [PMID 33961781]; MTERF3 (BioGRID) [PMID 33961781]; MTIF3 (BioGRID) [PMID 32877691]; MTRES1 (BioGRID) [PMID 32877691]; MTRF1 (BioGRID) [PMID 32877691]; MTRF1L (BioGRID) [PMID 32877691].
MRPL30 interacts with MTRFR (BioGRID) [PMID 32877691]; MYC (BioGRID) [PMID 35013218]; MYCN (BioGRID) [PMID 35013218]; NDUFAB1 (IntAct) [PMID 28892042]; NFX1 (BioGRID) [PMID 31059266]; NGRN (BioGRID) [PMID 32877691, 33961781]; NHP2 (BioGRID) [PMID 24981860]; OXA1L (BioGRID) [PMID 33961781]; PDGFB (IntAct/BioGRID) [PMID 28514442, 33961781]; PLP2 (BioGRID) [PMID 22939629]; PMPCA (BioGRID) [PMID 32877691]; PMPCB (BioGRID) [PMID 32877691]; PTCD1 (BioGRID) [PMID 33961781]; PTCD3 (IntAct) [PMID 32737313]; RBMS2 (BioGRID) [PMID 33961781]; RBMS3 (IntAct/BioGRID) [PMID 26186194, 28514442, 33961781]; RCC1L (BioGRID) [PMID 33961781]; RECQL4 (BioGRID) [PMID 29229926]; RHOG (BioGRID) [PMID 31871319]; RPL10 (BioGRID) [PMID 33961781]; RPL13 (IntAct/BioGRID) [PMID 26186194, 28514442]; RPL13A (BioGRID) [PMID 33961781]; RPL17 (BioGRID) [PMID 33961781]; RPL19 (BioGRID) [PMID 33961781]; RPL26 (BioGRID) [PMID 33961781].
MRPL30 interacts with RPL26L1 (BioGRID) [PMID 33961781]; RPL27A (BioGRID) [PMID 33961781]; RPL35 (BioGRID) [PMID 33961781]; RPL36AL (BioGRID) [PMID 33961781]; RPL37 (BioGRID) [PMID 33961781]; RPL6 (BioGRID) [PMID 26186194, 33961781]; RPS8 (IntAct/BioGRID) [PMID 26186194, 28514442, 33961781]; RPS9 (BioGRID) [PMID 33961781]; RPUSD3 (BioGRID) [PMID 33961781]; S100B (BioGRID) [PMID 33961781]; SLC25A3 (BioGRID) [PMID 22939629]; SNRNP70 (BioGRID) [PMID 29802200]; SRSF3 (BioGRID) [PMID 33961781]; SRSF5 (BioGRID) [PMID 33961781]; SYNCRIP (BioGRID) [PMID 33961781]; TBRG4 (BioGRID) [PMID 32877691]; TMEM192 (BioGRID) [PMID 33545068]; TRA2A (BioGRID) [PMID 33961781]; TRUB2 (BioGRID) [PMID 32877691, 33961781]; TSFM (BioGRID) [PMID 32877691]; TUFM (BioGRID) [PMID 32877691]; YARS2 (BioGRID) [PMID 33961781]; YBX1 (IntAct/BioGRID) [PMID 24981860, 33961781]; YBX2 (BioGRID) [PMID 33961781]; YBX3 (BioGRID) [PMID 33961781].
MRPL30 interacts with ZC3H3 (BioGRID) [PMID 26186194, 33961781]; ZNF22 (BioGRID) [PMID 26186194]; ZNF274 (BioGRID) [PMID 33961781]; ZNF317 (IntAct/BioGRID) [PMID 28514442]; ZNF346 (BioGRID) [PMID 33961781]; ZNF485 (BioGRID) [PMID 33961781]; ZRANB1 (BioGRID) [PMID 35944360]; ZZEF1 (BioGRID) [PMID 33961781].
MRPL30 is in a complex with DAP3 (CORUM) [PMID 14681386]; GADD45GIP1 (IntAct) [PMID 14681455, 25838379, 26789594, 27023846]; KGD4 (CORUM) [PMID 14681386]; LACTB (CORUM) [PMID 14681386]; MRPL1 (IntAct/CORUM) [PMID 14681386, 14681455, 25838379, 26789594, 27023846]; MRPL10 (IntAct/CORUM) [PMID 14681386, 14681455, 25838379, 26789594, 27023846]; MRPL11 (IntAct/CORUM) [PMID 14681386, 14681455, 25838379, 26789594, 27023846]; MRPL12 (IntAct/CORUM) [PMID 14681386, 14681455, 25838379, 26789594, 27023846]; MRPL13 (IntAct/CORUM) [PMID 14681386, 14681455, 25838379, 26789594, 27023846]; MRPL14 (IntAct/CORUM) [PMID 14681386, 14681455, 25838379, 26789594, 27023846]; MRPL15 (IntAct/CORUM) [PMID 14681386, 14681455, 25838379, 26789594, 27023846]; MRPL16 (IntAct/CORUM) [PMID 14681386, 14681455, 25838379, 26789594, 27023846]; MRPL17 (IntAct/CORUM) [PMID 14681386, 14681455, 25838379, 26789594, 27023846]; MRPL18 (IntAct/CORUM) [PMID 14681386, 14681455, 25838379, 26789594, 27023846]; MRPL19 (IntAct/CORUM) [PMID 14681386, 14681455, 25838379, 26789594, 27023846]; MRPL2 (IntAct/CORUM) [PMID 14681386, 14681455, 25838379, 26789594, 27023846]; MRPL20 (IntAct/CORUM) [PMID 14681386, 14681455, 25838379, 26789594, 27023846]; MRPL21 (IntAct/CORUM) [PMID 14681386, 14681455, 25838379, 26789594, 27023846]; MRPL22 (IntAct/CORUM) [PMID 14681386, 14681455, 25838379, 26789594, 27023846]; MRPL23 (IntAct/CORUM) [PMID 14681386, 14681455, 25838379, 26789594, 27023846]; MRPL24 (IntAct/CORUM) [PMID 14681386, 14681455, 25838379, 26789594, 27023846]; MRPL27 (IntAct/CORUM) [PMID 14681386, 14681455, 25838379, 26789594, 27023846]; MRPL28 (IntAct/CORUM) [PMID 14681386, 14681455, 25838379, 26789594, 27023846]; MRPL3 (IntAct/CORUM) [PMID 14681386, 14681455, 25838379, 26789594, 27023846]; MRPL32 (IntAct/CORUM) [PMID 14681386, 14681455, 25838379, 26789594, 27023846].
MRPL30 is in a complex with MRPL33 (IntAct/CORUM) [PMID 14681386, 14681455, 25838379, 26789594, 27023846]; MRPL34 (IntAct/CORUM) [PMID 14681386, 14681455, 25838379, 26789594, 27023846]; MRPL35 (IntAct/CORUM) [PMID 14681386, 14681455, 25838379, 26789594, 27023846]; MRPL36 (IntAct/CORUM) [PMID 14681386, 14681455, 25838379, 26789594, 27023846]; MRPL37 (IntAct/CORUM) [PMID 14681386, 14681455, 25838379, 26789594, 27023846]; MRPL38 (IntAct/CORUM) [PMID 14681386, 14681455, 25838379, 26789594, 27023846]; MRPL39 (IntAct/CORUM) [PMID 14681386, 14681455, 25838379, 26789594, 27023846]; MRPL4 (IntAct/CORUM) [PMID 14681386, 14681455, 25838379, 26789594, 27023846]; MRPL40 (IntAct/CORUM) [PMID 14681386, 14681455, 25838379, 26789594, 27023846]; MRPL41 (IntAct/CORUM) [PMID 14681386, 14681455, 25838379, 26789594, 27023846]; MRPL42 (IntAct/CORUM) [PMID 14681386, 14681455, 25838379, 26789594, 27023846]; MRPL43 (IntAct/CORUM) [PMID 14681386, 14681455, 25838379, 26789594, 27023846]; MRPL44 (IntAct/CORUM) [PMID 14681386, 14681455, 25838379, 26789594, 27023846]; MRPL45 (IntAct/CORUM) [PMID 14681386, 14681455, 25838379, 26789594, 27023846]; MRPL46 (IntAct/CORUM) [PMID 14681386, 14681455, 25838379, 26789594, 27023846]; MRPL47 (IntAct/CORUM) [PMID 14681386, 14681455, 25838379, 26789594, 27023846]; MRPL48 (IntAct/CORUM) [PMID 14681386, 14681455, 25838379, 26789594, 27023846]; MRPL49 (IntAct/CORUM) [PMID 14681386, 14681455, 25838379, 26789594, 27023846]; MRPL50 (IntAct/CORUM) [PMID 14681386, 14681455, 25838379, 26789594, 27023846]; MRPL51 (IntAct/CORUM) [PMID 14681386, 14681455, 25838379, 26789594, 27023846]; MRPL52 (IntAct/CORUM) [PMID 14681386, 14681455, 25838379, 26789594, 27023846]; MRPL53 (IntAct/CORUM) [PMID 14681386, 14681455, 25838379, 26789594, 27023846]; MRPL54 (IntAct/CORUM) [PMID 14681386, 14681455, 25838379, 26789594, 27023846]; MRPL55 (IntAct/CORUM) [PMID 14681386, 14681455, 25838379, 26789594, 27023846]; MRPL57 (IntAct) [PMID 14681455, 25838379, 26789594, 27023846].
MRPL30 is in a complex with MRPL58 (IntAct) [PMID 14681455, 25838379, 26789594, 27023846]; MRPL9 (IntAct/CORUM) [PMID 14681386, 14681455, 25838379, 26789594, 27023846]; MRPS10 (CORUM) [PMID 14681386]; MRPS11 (CORUM) [PMID 14681386]; MRPS12 (CORUM) [PMID 14681386]; MRPS14 (CORUM) [PMID 14681386]; MRPS15 (CORUM) [PMID 14681386]; MRPS16 (CORUM) [PMID 14681386]; MRPS17 (CORUM) [PMID 14681386]; MRPS18A (IntAct/CORUM) [PMID 14681386, 14681455, 25838379, 26789594, 27023846]; MRPS18B (CORUM) [PMID 14681386]; MRPS18C (CORUM) [PMID 14681386]; MRPS2 (CORUM) [PMID 14681386]; MRPS21 (CORUM) [PMID 14681386]; MRPS22 (CORUM) [PMID 14681386]; MRPS23 (CORUM) [PMID 14681386]; MRPS24 (CORUM) [PMID 14681386]; MRPS25 (CORUM) [PMID 14681386]; MRPS26 (CORUM) [PMID 14681386]; MRPS27 (CORUM) [PMID 14681386]; MRPS28 (CORUM) [PMID 14681386]; MRPS30 (IntAct/CORUM) [PMID 14681386, 14681455, 25838379, 26789594, 27023846]; MRPS31 (CORUM) [PMID 14681386]; MRPS33 (CORUM) [PMID 14681386]; MRPS34 (CORUM) [PMID 14681386].
MRPL30 is in a complex with MRPS35 (CORUM) [PMID 14681386]; MRPS5 (CORUM) [PMID 14681386]; MRPS6 (CORUM) [PMID 14681386]; MRPS7 (CORUM) [PMID 14681386]; MRPS9 (CORUM) [PMID 14681386].